Organism: Xenopus laevis
Source: Gene Ontology annotations
Aspect: biological process
Evidence codes: ISS sequence or structural similarity

Genes annotated directly (2):
- slc7a2.2.L (solute carrier family 7 (cationic amino acid transporter, y+ system), member 2, gene 2 L homeolog): acts upstream of or within, ISS
- slc7a6.L (solute carrier family 7 (amino acid transporter light chain, y+L system), member 6 L homeolog): acts upstream of or within, ISS

GO term: L-arginine transmembrane transport
The directed movement of L-arginine across a membrane.
Identifier: GO:1903826
Parent terms: is a L-alpha-amino acid transmembrane transport; is a basic amino acid transmembrane transport
